palatal anomalies-widely spaced teeth-facial dysmorphism-developmental delay syndrome
Homo sapiens, GenCC gene-disease validity submissions

Identifier: MONDO:0014751

Genes (1):
- KDM1A (lysine demethylase 1A): moderate (autosomal dominant, Ambry Genetics); strong (autosomal dominant, Labcorp Genetics (formerly Invitae)) PMID:24838796 PMID:26656649; supportive (autosomal dominant, Orphanet) PMID:24838796 PMID:26656649; strong (autosomal dominant, PanelApp Australia) PMID:27094131 PMID:29559475; 2 more
